GO term: postsynaptic cytosol
Species: Mus musculus
Database: Gene Ontology annotations
Description: The region of the cytosol consisting of all cytosol that is part of the postsynapse.
Identifier: GO:0099524
Parent terms: is a cytosol; part of postsynapse
Aspect: cellular component
Evidence codes: IDA direct assay; IEA electronic annotation; IEP expression pattern; IMP mutant phenotype; ISO sequence orthology; TAS traceable author statement

Genes annotated directly (26):
- Gnaq (guanine nucleotide binding protein, alpha q polypeptide): is active in, IDA PMID:27276689; ISO
- Kif5c (kinesin family member 5C): is active in, IEA
- Plcb3 (phospholipase C, beta 3): is active in, IDA (part of cerebellum) PMID:17298601; IEP (part of cerebellum) PMID:17298601; IDA PMID:27276689; IEA; 1 more | located in, IEA
- Sumo3 (small ubiquitin-like modifier 3): is active in, IDA (part of glutamatergic synapse; part of hippocampal formation) PMID:31749687
- Sumo2 (small ubiquitin-like modifier 2): is active in, IDA (part of glutamatergic synapse; part of hippocampal formation) PMID:31749687
- Senp5 (SUMO/sentrin specific peptidase 5): is active in, IDA (part of cerebral cortex) PMID:29277914; IDA (part of hippocampal formation) PMID:29277914
- Pias3 (protein inhibitor of activated STAT 3): is active in, IDA (part of glutamatergic synapse; part of cerebral cortex) PMID:34459572; IDA (part of glutamatergic synapse; part of hippocampal formation) PMID:34459572
- Senp6 (SUMO/sentrin specific peptidase 6): is active in, IDA (part of hippocampal formation) PMID:33113832
- Kif5a (kinesin family member 5A): is active in, IDA (part of hippocampal formation) PMID:31961321; IEP (part of hippocampal formation) PMID:31961321; IMP (part of hippocampal formation) PMID:31961321
- Pias1 (protein inhibitor of activated STAT 1): is active in, IDA (part of glutamatergic synapse; part of cerebral cortex) PMID:34459572; IDA (part of glutamatergic synapse; part of hippocampal formation) PMID:34459572
- Plcb1 (phospholipase C, beta 1): is active in, IDA (part of hippocampal formation) PMID:18973591; IEP (part of hippocampal formation) PMID:18973591 | located in, IEA
- Fbxo45 (F-box protein 45): is active in, IDA (part of glutamatergic synapse; part of hippocampal formation) PMID:19996097
- Sumo1 (small ubiquitin-like modifier 1): is active in, IDA (part of glutamatergic synapse; part of hippocampal formation) PMID:31749687
- Camk2d (calcium/calmodulin-dependent protein kinase II, delta): is active in, IDA (part of cochlear hair cell ribbon synapse) PMID:29046633
- Ube3a (ubiquitin protein ligase E3A): is active in, IDA (part of forebrain) PMID:27339004
- Fabp5 (fatty acid binding protein 5, epidermal): is active in, IDA (part of glutamatergic synapse; part of brainstem) PMID:29531087; IMP (part of glutamatergic synapse; part of brainstem) PMID:29531087
- Prkcg (protein kinase C, gamma): is active in, TAS (part of dopaminergic neuron) PMID:23115168; ISO; IEA
- Senp1 (SUMO1/sentrin specific peptidase 1): is active in, IDA (part of hippocampal formation) PMID:33113832
- Dbn1 (drebrin 1): is active in, IDA (part of glutamatergic synapse; part of cerebral cortex) PMID:17559090
- Senp7 (SUMO1/sentrin specific peptidase 7): is active in, IDA (part of hippocampal formation) PMID:33113832
- Tnk2 (tyrosine kinase, non-receptor, 2): is active in, IDA (part of neocortex) PMID:16052498; IDA (part of cerebellum) PMID:16052498; IDA (part of hippocampal formation) PMID:16052498
- Homer1 (homer scaffolding protein 1): is active in, IDA PMID:24530450
- Nedd4 (neural precursor cell expressed, developmentally down-regulated 4): is active in, IDA (part of glutamatergic synapse; part of hippocampal formation) PMID:25505317; IMP (part of glutamatergic synapse; part of hippocampal formation) PMID:25505317
- Ube2i (ubiquitin-conjugating enzyme E2I): is active in, IDA (part of glutamatergic synapse; part of hippocampal formation) PMID:31749687
- Fus (fused in sarcoma): is active in, IDA (part of glutamatergic synapse; part of cerebral cortex) PMID:34021139; IDA (part of glutamatergic synapse; part of hippocampal formation) PMID:34021139; IDA (part of GABA-ergic synapse; part of cerebral cortex) PMID:34021139; IDA (part of GABA-ergic synapse; part of hippocampal formation) PMID:34021139
- Kif5b (kinesin family member 5B): is active in, IDA (part of hippocampal formation) PMID:31961321; IEP (part of hippocampal formation) PMID:31961321; IMP (part of hippocampal formation) PMID:31961321; ISO

Genes annotated directly: is active in, ISO (18):
Ogt, Fmr1, Mtor, Aldoc, Rims3, Baiap2, Vamp2, Camk2a, Hap1, Eif4ebp1, Hnrnpa2b1, Pin1, Prkcd, Ncs1, Eif4e, Gda, Pten, Pin1rt1

Genes annotated directly: is active in, ISO; IEA (8):
- Syt1 (synaptotagmin I)
- Calm1 (calmodulin 1)
- Calb1 (calbindin 1)
- Calm3 (calmodulin 3)
- Camk2g (calcium/calmodulin-dependent protein kinase II gamma)
- Calm2 (calmodulin 2)
- Htt (huntingtin)
- Dag1 (dystroglycan 1)
